Organism: Mus musculus
Source: CellMarker 2.0
Tissue: Lower hair follicle
Condition: normal

Marker genes (7):
- Axin2 (axin 2): experiment (PMID 34358453)
- Cd34 (CD34 antigen): experiment (PMID 34358453)
- Gli1 (GLI-Kruppel family member GLI1): experiment (PMID 34358453)
- Krt15 (keratin 15): experiment (PMID 34358453)
- Krt19 (keratin 19): experiment (PMID 34358453)
- Lgr5 (leucine rich repeat containing G protein coupled receptor 5): experiment (PMID 34358453)
- Sox9 (SRY (sex determining region Y)-box 9): experiment (PMID 34358453)

Cell type: Stem cell, Lower hair follicle
Cell Ontology: CL:0000034
Papers: Troy/Tnfrsf19 marks epidermal cells that govern interfollicular epidermal renewal and cornification. Stem cell reports 2021 (PMID 34358453)
